Organism: Macaca mulatta
Source: Gene Ontology annotations
Aspect: biological process
Evidence codes: IEA electronic annotation

Genes annotated directly: involved in, IEA (4):
VAMP7 PLA2G3 SNX4 VAMP8

GO term: positive regulation of histamine secretion by mast cell
Any process that activates or increases the frequency, rate or extent of histamine secretion by mast cell.
Identifier: GO:1903595
Synonyms: up regulation of histamine secretion by mast cell; up-regulation of histamine secretion by mast cell; upregulation of histamine secretion by mast cell
Parent terms: is a positive regulation of mast cell degranulation; is a positive regulation of hormone secretion; is a positive regulation of inflammatory response; is a positive regulation of multicellular organismal process; is a regulation of histamine secretion by mast cell
Regulates: positively regulates histamine secretion by mast cell
